Organism: Candida albicans SC5314
Source: Gene Ontology annotations
Aspect: biological process
Evidence codes: IBA biological aspect of ancestor; IMP mutant phenotype; NAS non-traceable author statement

Genes annotated directly (1):
- DJP1 (Djp1p): acts upstream of or within, NAS PMID:15387822

Genes annotated directly: involved in, IBA (6):
CAALFM_C111010CA, CAALFM_C200190CA, CAALFM_C304800CA, CAALFM_C501350WA, PXA1, PXA2

Shown not to apply (1):
- ADR1 (DNA-binding transcription factor): acts upstream of or within, IMP PMID:19700635

Further genes annotated to more specific terms (20):
PEX5 PEX19 PEX13 VPS1 PEX6 CAALFM_C700120WA CAALFM_C602970CA PEX11 CAALFM_C602020CA PEX3 PEX14 CAALFM_C400320CA PEX2 PEX7 DNM1 CAALFM_C405810WA CAALFM_CR06930WA PEX12 PEX1 PEX4

GO term: peroxisome organization
A process that is carried out at the cellular level which results in the assembly, arrangement of constituent parts, or disassembly of a peroxisome. A peroxisome is a small, membrane-bounded organelle that uses dioxygen (O2) to oxidize organic molecules.
Identifier: GO:0007031
Synonyms: peroxisome organisation
Parent terms: is a organelle organization
Child terms with annotated genes: peroxisome fission (6); ER-dependent peroxisome organization (1); protein localization to peroxisome (15)
